Eutheria
Rattus norvegicus, miEAA, MirGeneDB node locus precursor

microRNAs (93):
rno-mir-3085, rno-mir-105, rno-mir-539, rno-mir-3585, rno-mir-504, rno-mir-509, rno-mir-532, rno-mir-224, rno-mir-409a, rno-mir-28, rno-mir-493, rno-mir-708, rno-mir-452, rno-mir-331, rno-mir-374, rno-mir-676, rno-mir-758, rno-mir-330, rno-mir-582, rno-mir-320, rno-mir-494, rno-mir-324, rno-mir-201, rno-mir-299a, rno-mir-188,
rno-mir-219b, rno-mir-361, rno-mir-296, rno-mir-431, rno-mir-379, rno-mir-486, rno-mir-127, rno-mir-380, rno-mir-496, rno-mir-326, rno-mir-615, rno-mir-323, rno-mir-1912, rno-mir-421, rno-mir-592, rno-mir-154, rno-mir-543, rno-mir-874, rno-mir-328a, rno-mir-377, rno-mir-151, rno-mir-376a, rno-mir-423, rno-mir-362, rno-mir-134,
rno-mir-382, rno-mir-376c, rno-mir-136, rno-mir-505, rno-mir-376b, rno-mir-410, rno-mir-412, rno-mir-1249, rno-mir-346, rno-mir-500, rno-mir-547, rno-mir-1298, rno-mir-485, rno-mir-935, rno-mir-342, rno-mir-760, rno-mir-487b, rno-mir-411, rno-mir-672, rno-mir-300, rno-mir-149, rno-mir-345, rno-mir-652, rno-mir-495, rno-mir-185,
rno-mir-369, rno-mir-378a, rno-mir-653, rno-mir-876, rno-mir-1193, rno-mir-384, rno-mir-541, rno-mir-339, rno-mir-433, rno-mir-335, rno-mir-1247, rno-mir-877, rno-mir-381, rno-mir-448, rno-mir-488, rno-mir-501, rno-mir-544, rno-mir-337
